Organism: Mus musculus
Source: DoRothEA
Confidence scale: A (highest, curated) to E (lowest, predicted from motifs or co-expression)

Confidence C, positive mode of regulation (30):
- Rpgr (retinitis pigmentosa GTPase regulator)
- Cd276 (CD276 antigen)
- Plekhf1 (pleckstrin homology and FYVE domain containing 1)
- Bmper (BMP-binding endothelial regulator)
- Cyp7a1 (cytochrome P450, family 7, subfamily a, polypeptide 1)
- Kcnb1 (potassium voltage gated channel, Shab-related subfamily, member 1)
- Txnrd1 (thioredoxin reductase 1)
- Bahcc1 (BAH domain and coiled-coil containing 1)
- Pkp4 (plakophilin 4)
- Dnm2 (dynamin 2)
- Fhip1a (FHF complex subunit HOOK interacting protein 1A)
- Myo10 (myosin X)
- Zmynd8 (zinc finger, MYND-type containing 8)
- Scnn1b (sodium channel, nonvoltage-gated 1 beta)
- Myo5c (myosin VC)
- C1qtnf6 (C1q and tumor necrosis factor related protein 6)
- Cyp11a1 (cytochrome P450, family 11, subfamily a, polypeptide 1)
- Rara (retinoic acid receptor, alpha)
- Ppm1d (protein phosphatase 1D magnesium-dependent, delta isoform)
- Krt18 (keratin 18)
- Prkch (protein kinase C, eta)
- Map3k14 (mitogen-activated protein kinase kinase kinase 14)
- Sytl2 (synaptotagmin-like 2)
- Vdr (vitamin D (1,25-dihydroxyvitamin D3) receptor)
- Tbc1d30 (TBC1 domain family, member 30)
- F11r (F11 receptor)
- Myo1b (myosin IB)
- Xpnpep1 (X-prolyl aminopeptidase (aminopeptidase P) 1, soluble)
- Fgd5 (FYVE, RhoGEF and PH domain containing 5)
- Abcg3 (ATP binding cassette subfamily G member 3)

Transcription factor: Nr5a2 (nuclear receptor subfamily 5, group A, member 2)
